# androgen metabolic process (GO:0008209)

Organism: Homo sapiens
Source: miEAA, GO Annotations indirect mature

microRNAs (51):
- hsa-miR-34a-5p
- hsa-miR-484
- hsa-miR-4268
- hsa-miR-1277-5p
- hsa-miR-320a-3p
- hsa-miR-660-3p
- hsa-miR-4638-5p
- hsa-miR-670-3p
- hsa-miR-6818-5p
- hsa-miR-1913
- hsa-miR-27b-3p
- hsa-miR-147a
- hsa-miR-196b-5p
- hsa-miR-216b-5p
- hsa-miR-124-3p
- hsa-miR-595
- hsa-miR-1292-3p
- hsa-miR-155-5p
- hsa-miR-1-3p
- hsa-miR-26b-5p
- hsa-miR-335-5p
- hsa-miR-1304-3p
- hsa-miR-3658
- hsa-miR-297
- hsa-miR-1298-5p
- hsa-miR-324-5p
- hsa-miR-6887-3p
- hsa-miR-1471
- hsa-miR-324-3p
- hsa-miR-143-3p
- hsa-miR-4284
- hsa-miR-5193
- hsa-miR-4781-3p
- hsa-miR-1307-3p
- hsa-miR-548az-5p
- hsa-miR-6890-3p
- hsa-miR-1247-3p
- hsa-miR-877-3p
- hsa-miR-223-5p
- hsa-miR-567
- hsa-miR-2276-3p
- hsa-miR-142-3p
- hsa-miR-6867-5p
- hsa-miR-6741-3p
- hsa-miR-7108-3p
- hsa-miR-6882-3p
- hsa-miR-335-3p
- hsa-miR-548t-5p
- hsa-miR-6749-3p
- hsa-miR-92a-3p
- hsa-miR-4313
